# congenital myopathy 2B

Organism: Danio rerio
Source: Alliance of Genome Resources disease annotations
Evidence codes: IEA electronic annotation

A congenital myopathy that is characterized by severe hypotonia with lack of spontaneous movements and respiratory insufficiency, usually leading to death in infancy or early childhood and that has material basis in homozygous or compound heterozygous mutation in the ACTA1 gene on chromosome 1q42.

Associated genes (2):
- acta1a (actin alpha 1, skeletal muscle a): implicated via orthology, IEA based on ACTA1 (Hsa)
- acta1b (actin alpha 1, skeletal muscle b): implicated via orthology, IEA based on ACTA1 (Hsa)

Identifier: DOID:0081339
Synonyms: autosomal recessive congenital myopathy 2B; CMYO2B; CMYP2B; congenital myopathy 2B, severe infantile, autosomal recessive
Parent terms: is a autosomal recessive disease; is a congenital myopathy
